Organism: Homo sapiens
Source: miEAA, miRPathDB GO Biological process mature

microRNAs (12):
hsa-miR-199a-5p, hsa-miR-140-5p, hsa-miR-574-3p, hsa-miR-3927-5p, hsa-miR-296-5p, hsa-miR-624-3p, hsa-miR-146a-5p, hsa-miR-34a-5p, hsa-miR-331-3p, hsa-miR-21-5p, hsa-miR-586, hsa-miR-149-5p

microRNA set: regulation of type I interferon production
